# interval

Organism: Homo sapiens
Source: Harmonizome dataset GeneRIF Biological Term Annotations
Set type: biological term
Association: gene-biological term associations from literature-supported statements describing functions of genes
Measurement: association by literature curation

Genes (168):
ACE ACP5 ADGRD1 ADH1B ADIPOQ ALDH2 ALDOB ALOX12 ANK2 APOC1 APOE ARSG ASCL1 ASIP ATF3 ATM BHMT BLM BMPR1B BRAF BRAP BRCA1 BRCA2 C3 CD14
CD38 CEP290 CFB CFTR CMTX3 COCH COL27A1 CRP CST3 CTRCT37 CYBA CYP11B2 CYP2C8 CYP2C9 CYP2D6 CYP3A4 DEFB1 DFNA57 DISC1 DNMT3B DYT17 EGFR ELAC2 ENPP1 ERBB2
ERCC1 ERCC2 ESR1 ESR2 ETM2 F8 FAAH FANCA FAS FLT1 FLVCR2 FNDC5 GABBR1 GALK1 GANC GCH1 GH1 GHRL GINS3 GIPC3 GNAT3 GSTM1 GSTT1 HBA1 HBB
HCHOLA4 HGSNAT HLA-B HLA-DRB4 IGF1 IL10 IL1RN IRF6 IRS1 KCNE1 KCNE3 KCNH2 KCNJ2 KCNJ5 KCNQ1 KRAS KRT1 LEP LSP1 MAPK14 MC1R MC4R ME2 MGLL MIR30E
MMP9 MTHFR MTR MUC12 MUC5B MYO15A NHERF1 NOS1AP NOS2 NOS3 NOTCH1 NPPB NRG2 OGG1 OVOL2 PDK4 PELP1 PGF PIKFYVE PITX2 PKP2 PLAU PLAUR PLCG1 PLEKHG4
PLIN2 PLIN5 PLN PPARGC1A PRAME PRKAB1 PRPF31 PTGS2 PTPN22 REST RET RETN RPS6KB1 SCN10A SCN5A SELE SELL SLC23A2 SLC29A3 SLC2A3 SLC5A2 SLC6A4 SLC8A1 SOD1 SORL1
SOX3 SUMO4 TAPVR1 TGFB1 TLR4 TNC TNF TNNT2 TNPO3 TOP2A TP53 UGT1A1 VKORC1 VSX1 WNK3 XRCC1 ZAP70 ZFYVE26
